Organism: Arabidopsis thaliana
Source: Gene Ontology annotations
Aspect: biological process
Evidence codes: IMP mutant phenotype

Genes annotated directly (1):
- EFR (EF-TU receptor): acts upstream of or within, IMP PMID:19763087

Further genes annotated to more specific terms (64):
- SDF2 (stromal cell-derived factor 2-like protein precursor)
- AT5G35580 (Protein kinase superfamily protein)
- SAR3 (SUPPRESSOR OF AUXIN RESISTANCE 3)
- AT3G45430 (Concanavalin A-like lectin protein kinase family protein)
- AT3G51570 (Disease resistance protein (TIR-NBS-LRR class) family)
- AT5G65600 (Concanavalin A-like lectin protein kinase family protein)
- RPS2
- AT5G25440 (Protein kinase superfamily protein)
- RPP1 (Disease resistance protein (TIR-NBS-LRR class) family)
- RPS4 (Disease resistance protein (TIR-NBS-LRR class) family)
- LECRKA4.1 (lectin receptor kinase a4.1)
- AT2G45180 (Bifunctional inhibitor/lipid-transfer protein/seed storage 2S albumin superfamily protein)
- AT5G15080 (Protein kinase superfamily protein)
- PBS1 (Protein kinase superfamily protein)
- ADF4 (actin depolymerizing factor 4)
- AT5G56460 (Protein kinase superfamily protein)
- SOBIR1 (Leucine-rich repeat protein kinase family protein)
- AT2G31345 (uncharacterized protein)
- RPS5 (Disease resistance protein (CC-NBS-LRR class) family)
- AT5G45060 (Disease resistance protein (TIR-NBS-LRR class) family)
- AT5G11400 (Protein kinase superfamily protein)
- IDD4 (indeterminate(ID)-domain 4)
- AT1G72540 (Protein kinase superfamily protein)
- AT3G28690 (Protein kinase superfamily protein)
- AT1G61590 (Protein kinase superfamily protein)
- AT5G11410 (Protein kinase superfamily protein)
- RIPK (Protein kinase superfamily protein)
- SIZ1 (DNA-binding protein with MIZ/SP-RING zinc finger, PHD-finger and SAP domain-containing protein)
- AT1G11960 (ERD (early-responsive to dehydration stress) family protein)
- PEN3
- RLP42 (receptor like protein 42)
- AT1G06135 (uncharacterized protein)
- NAK (Protein kinase superfamily protein)
- CST (Protein kinase superfamily protein)
- PK1B (protein kinase 1B)
- AT4G19530 (disease resistance protein (TIR-NBS-LRR class) family)
- FLS2
- GSL05 (glucan synthase-like 5)
- TTR1 (Disease resistance protein (TIR-NBS-LRR class))
- PRXCB (peroxidase CB)
- AT5G01020 (Protein kinase superfamily protein)
- MOS2 (D111/G-patch domain-containing protein)
- AT3G09830 (Protein kinase superfamily protein)
- MAPKKK5 (mitogen-activated protein kinase kinase kinase 5)
- Kin3 (Protein kinase superfamily protein)
- AT5G03320 (Protein kinase superfamily protein)
- RLP23 (receptor like protein 23)
- PBL1 (PBS1-like 1)
- SD1-29 (S-domain-1 29)
- CHIA (chitinase A)
- LYK3 (protein kinase family protein / peptidoglycan-binding LysM domain-containing protein)
- BIK1 (botrytis-induced kinase1)
- PRXCA (peroxidase CA)
- NUDT7 (MutT/nudix family protein)
- AT3G01300 (Protein kinase superfamily protein)
- APK1A (Protein kinase superfamily protein)
- CERK1 (chitin elicitor receptor kinase 1)
- ATERDJ3B (DNAJ heat shock family protein)
- AT3G22600 (Bifunctional inhibitor/lipid-transfer protein/seed storage 2S albumin superfamily protein)
- AT2G07180 (Protein kinase superfamily protein)
- MKS1 (MAP kinase substrate 1)
- ARSK1 (root-specific kinase 1)
- RLP18 (miscRNA)
- MAP3KA (mitogen-activated protein kinase kinase kinase 3)

GO term: immune response-regulating signaling pathway
The cascade of processes by which a signal interacts with a receptor, causing a change in the level or activity of a second messenger or other downstream target, and ultimately leading to the activation, perpetuation, or inhibition of an immune response.
Identifier: GO:0002764
Synonyms: immune response-regulating signalling pathway
Parent terms: is a signal transduction; is a regulation of immune response
Child terms with annotated genes: immune response-activating signaling pathway (64); immune response-regulating cell surface receptor signaling pathway (6)
